# positive regulation of peripheral T cell tolerance induction

Organism: Mus musculus
Source: Gene Ontology annotations
Aspect: biological process
Evidence codes: IMP mutant phenotype

Any process that activates or increases the frequency, rate, or extent of peripheral T cell tolerance induction.

Genes annotated directly (1):
- Foxp3 (forkhead box P3): acts upstream of or within, IMP PMID:16532000

Identifier: GO:0002851
Synonyms: up regulation of peripheral T cell tolerance induction; up-regulation of peripheral T cell tolerance induction; upregulation of peripheral T cell tolerance induction
Parent terms: is a positive regulation of peripheral tolerance induction; is a positive regulation of T cell tolerance induction; is a positive regulation of T cell mediated immunity; is a regulation of peripheral T cell tolerance induction
Regulates: positively regulates peripheral T cell tolerance induction
